GO term: calmodulin-dependent protein phosphatase activity
Species: Candidozyma auris
Database: Gene Ontology annotations
Description: Catalysis of the reaction: protein serine/threonine phosphate + H2O = protein serine/threonine + phosphate, dependent on the presence of calcium-bound calmodulin.
Identifier: GO:0033192
Synonyms: calcium- and calmodulin-dependent protein phosphatase activity; calcium/calmodulin-dependent protein phosphatase activity
Parent terms: is a calcium-dependent protein serine/threonine phosphatase activity
Aspect: molecular function
Evidence codes: IEA electronic annotation

Genes annotated directly (1):
- CNA1: enables, IEA
